Organism: Homo sapiens
Source: Enrichr library Virus-Host PPI P-HIPSTer 2020
Set type: human proteins that interact, or are predicted to interact, with a virus or viral protein
Resource: http://phipster.org/

Genes (17):
EP300, H3-4, TK1, TAP2, STAT1, SRC, GRB2, TERF2, VCP, BAG3, H3C1, UBC, BRCA1, RAD23B, STAT3, TERF1, ATM

Gene list: Human rhinovirus A56 2C
